# protein-glucosylgalactosylhydroxylysine glucosidase activity

Organism: Xenopus laevis
Source: Gene Ontology annotations
Aspect: molecular function
Evidence codes: IEA electronic annotation

Catalysis of the reaction: H2O + protein alpha-D-glucosyl-1,2-beta-D-galactosyl-L-hydroxylysine = protein beta-D-galactosyl-L-hydroxylysine + beta-D-glucose. The enzyme specifically hydrolyzes glucose from alpha-D-glucosyl- (1->2)-beta-D-galactosyl disaccharide units that are linked to hydroxylysine residues of collagen and collagen-like proteins.

Genes annotated directly (1):
- pgghg.L (protein-glucosylgalactosylhydroxylysine glucosidase L homeolog): enables, IEA

Identifier: GO:0047402
Parent terms: is a glucosidase activity; is a catalytic activity, acting on a protein
